# acrosin binding (GO:0032190)

Organism: Homo sapiens
Source: miEAA, GO Annotations indirect mature

microRNAs (1):
hsa-miR-7-5p
